Organism: Homo sapiens
Source: CellMarker 2.0
Tissue: Lung
Condition: Non-small Cell Lung Cancer

Marker genes (1):
- NCAM1 (neural cell adhesion molecule 1): reported as CD56; experiment (PMID 34804043)

Cell type: Natural killer cell, Lung, Non-small Cell Lung Cancer
Cell Ontology: CL:0000623
Papers: Single-Cell RNA Sequencing Reveals the Heterogeneity of Tumor-Associated Macrophage in Non-Small Cell Lung Cancer and Differences Between Sexes. Frontiers in immunology 2021 (PMID 34804043)
